Transcription factor: CREB3L1 (cAMP responsive element binding protein 3 like 1)
Species: Homo sapiens
Database: ChEA3 tissue library, hematopoietic
Content: genes co-expressed with the factor in samples of this tissue

Co-expressed genes (300):
CTC-459F4.7, COL15A1, ZNF785, SLC25A15P1, ECT2L, RP11-536C10.19, AC069157.1, RP11-158I3.1, CTD-2544L4.1, OR5D18, OR5S1P, RNFT1P3, RPL23P10, CSN1S2AP, CDH13, RP11-18O11.1, OR5L1, OR51P1P, NCAPD2P1, OR8V1P, RP11-385J1.3, HSP90AB7P, SCN8A, CTD-2258A20.3, COPS5P1,
RP11-486M3.2, ISM2, NRP1, RP11-1267H10.3, KRT18P42, FOXL2NB, RP11-551L14.4, ZBTB8B, C2orf92, ADGRD2, LIMK1, DUSP14, FGF1, KCNJ6, RP11-624J6.2, PRSS45P, RP11-54J7.2, NALCN, CH17-60O17.1, AP000859.4, TMEFF1, RP13-157F18.2, CDC20B, HSPA4L, OR2P1P,
FGF5, OR7E85P, OR4A44P, CDY11P, AC156455.2, RPL3L, RP11-443C10.3, BARX2, RP5-884M20.4, LL22NC03-24A12.8, GJC1, CERCAM, ADAM5, NDUFS5P6, VTA1P1, SPACA1, ARHGEF10, TCP11X2, RP13-225O21.5, OR2H1, HMGN2P4, AFAP1, CTC-518B2.8, ABHD17AP9, RP11-799D4.1,
CCDC80, SUDS3P1, AC016712.1, ERBB2, CNDP1, BCAS4, MTCO2P15, KLHL26, RP11-38O23.4, CTD-2503O16.3, RP11-42L13.3, P3H1, NQO1, AC002069.5, NF1P6, IGHVII-30-43, OR10J4, COL1A2, LOXL2, BRS3, PCDHB1, TPST2P1, C18orf32, MAGEA5P, PTPN14,
GAGE12E, LRRN2, TMPOP1, FOXE3, DBT, MYCBPAP, GPX8, RP11-286N22.8, FBLIM1, RP11-432I13.6, CLCN2, RP11-307A17.2, PCDHA4, KCNH6, NFASC, RP11-1003J3.1, PIGP, STARD10, C16orf95, C8orf34, PHAX, PRSS44P, FRAS1, ACTG1P9, RP11-427P5.2,
KB-1517D11.2, CIROZ, ITGA11, ZNF589, LDHBP1, MOBP, SLC14A2, DNAAF1, FN1, OSMR, COL1A1, SDS, KRTAP10-3, SLC34A2, DMWD, PARVA, PDE4C, PRSS23, ADAM3B, HSPD1P6, LRRC69, RHBDD3, ABHD1, HCAR1, TMEM169,
TMEM120B, RP11-357J22.1, HMGB1P39, CTD-2503O16.1, XIRP2, AC138649.1, LTBP2, PGC, SAMD4A, FKBP10, SSTR2, SERPINE2, HSBP1L1, CCBE1, ABI2, CLDN11, SLC60A2, GTF2H2C, KB-1980E6.2, GFOD2, ZNF554, CDH15, KCNG1, PLPP2, TMPRSS4,
HAMP, SPOCD1, ZFR2, METTL2B, ZNF273, CUBNP2, GOLM1, COX6B1P7, TLCD2, CCL16, ASPA, FCRL3, LARP6, RBSN, RP11-168J5.2, EFCAB12, ITGB5, RPLP0P2, VASN, ARMH4, NTM, HOXC10, PCDHGA4, KRT38, SNTG1,
BMPR1A, CLMP, SNX22, GAS2, SLC25A53, KIF1C, PLOD2, SLC6A16, RP11-438O11.1, THOP1, RP11-606M12.1, FOXD1, FSTL1, LRRC74B, TPM2, NR1I3, COMP, CDH18, RNF183, ITGA10, CA5A, PODNL1, STC2, SYTL2, ZNF506,
DACT3, DENND2A, DLK2, EEF1A1P40, BPIFB1, COL5A1, CH507-9B2.9, BCAR1, RP11-807H22.6, ARHGAP28, IL17RC, MRGPRF, COLEC12, SAG, CFAP54, OR10J1, ABCA9, PTGES, FBN1, PLXNA3, MFAP5, FAM228B, CCN1, ZNF407, MS4A10,
WWTR1, SMAGP, TRPC7, PSPN, ABCA8, RP11-290L7.3, TSPAN10, MTCO2P9, AC104651.2, GPR157, MYO15A, PKNOX1, CNTNAP1, MTCL2, DOCK8-AS1, CCDC30, DUX4L20, DUX4L22, DUX4L23, DUX4L24, CHST6, PRKN, ZNF383, CACNA1A, RP11-597A11.3,
MARVELD3, DRC12, PTGIS, HRH1, P2RX5-TAX1BP3, AC007742.3, ELOCP26, CALHM5, CA12, EFEMP2, GPR85, CSPG4P12, TIPE3, RP11-570L14.1, QRICH2, LRRC1, COL16A1, CALN1, MDS2, IGFBP3, INKA2, SERPINE1, NPAS2, SLC52A1, VEGFC
